Organism: Mus musculus
Source: Gene Ontology annotations
Aspect: biological process
Evidence codes: IBA biological aspect of ancestor; IEA electronic annotation; ISO sequence orthology; NAS non-traceable author statement

Genes annotated directly (10):
- Klkb1 (kallikrein B, plasma 1): involved in, ISO
- Gp5 (glycoprotein 5 platelet): involved in, NAS PMID:23336709; IBA; ISO
- Apoh (apolipoprotein H): involved in, IEA; ISO
- F9 (coagulation factor IX): involved in, ISO
- F11 (coagulation factor XI): involved in, ISO
- Gp1bb (glycoprotein Ib, beta polypeptide): involved in, NAS PMID:23336709; IEA; ISO
- Flna (filamin, alpha): involved in, NAS PMID:23336709
- Gp9 (glycoprotein 9 platelet): involved in, NAS PMID:23336709; IEA; ISO
- F8 (coagulation factor VIII): involved in, IBA; ISO
- Gp1ba (glycoprotein 1b, alpha polypeptide): involved in, NAS PMID:23336709; IBA; IEA; ISO

Complexes and other annotated entities (2):
- Coagulation factor VIIa - tissue factor complex: involved in, NAS PMID:18640965
- Glycoprotein Ib-IX-V-Filamin-A complex: involved in, NAS PMID:23336709

GO term: blood coagulation, intrinsic pathway
A protein activation cascade that initiates blood coagulation, triggered when Factor XII, prekallikrein (PK) and high-molecular-weight kininogen  (HK) assemble on a suitable surface or polymer. This results in the reciprocal activation of factor XII to Factor XIIa by kallikrein, and PK to kallikrein by Factor XIIa. The resulting generation of Factor XIIa activates Factor XI to Factor XIa, which then converts Factor IX to Factor IXa. Factor IXa converts Factor X to Xa. Factor Xa then initiates the common pathway.
Identifier: GO:0007597
Synonyms: initiation of blood coagulation cascade, contact activation system; initiation of blood coagulation cascade, contact pathway
Parent terms: is a protein activation cascade; part of blood coagulation, fibrin clot formation
